Organism: Homo sapiens
Source: Probes & Drugs

Targets (7):
- GRIN2A (glutamate ionotropic receptor NMDA type subunit 2A): biochemical pActivity 6.8
- GRIN2C (glutamate ionotropic receptor NMDA type subunit 2C): biochemical pActivity 6.8
- GRIN2D (glutamate ionotropic receptor NMDA type subunit 2D): biochemical pActivity 6.8
- GRIN3B (glutamate ionotropic receptor NMDA type subunit 3B): biochemical pActivity 6.8
- GRIN1 (glutamate ionotropic receptor NMDA type subunit 1): biochemical pActivity 6.8
- GRIN2B (glutamate ionotropic receptor NMDA type subunit 2B): biochemical pActivity 6.8
- GRIN3A (glutamate ionotropic receptor NMDA type subunit 3A): biochemical pActivity 6.8

Compound: MDL 105519
